Dasatinib
Homo sapiens, DSigDB

Evidence: PubChem bioassay activity

Targets (48):
- LYN (LYN proto-oncogene, Src family tyrosine kinase): 0.57 uM
- SIK2 (salt inducible kinase 2): 6.4 uM
- GMNN (geminin DNA replication inhibitor): Potency 16.7889 uM; Potency 18.8375 uM
- PPARD (peroxisome proliferator activated receptor delta): Potency 0.473 uM
- SMAD3 (SMAD family member 3): Potency 1.2589 uM
- PPARG (peroxisome proliferator activated receptor gamma)
- NR0B1 (nuclear receptor subfamily 0 group B member 1)
- HCK (HCK proto-oncogene, Src family tyrosine kinase): 0.35 uM
- AR (androgen receptor): Ratio Potency (uM) 10.6822 uM; Potency 11.9856 uM; Potency 26.6032 uM
- TNK2 (tyrosine kinase non receptor 2): 5.6 uM
- PDGFRA (platelet derived growth factor receptor alpha): 0.47 uM
- YES1 (YES proto-oncogene 1, Src family tyrosine kinase): Potency 0.0024 uM; None 0.3 uM
- AHR (aryl hydrocarbon receptor): Potency 1.1883 uM
- PDGFRB (platelet derived growth factor receptor beta): 0.63 uM
- EPHA8 (EPH receptor A8): 0.24 uM
- PTK6 (protein tyrosine kinase 6): 7.8 uM
- TXK (TXK tyrosine kinase): 2.1 uM
- ABL2 (ABL proto-oncogene 2, non-receptor tyrosine kinase): 0.17 uM
- FGR (FGR proto-oncogene, Src family tyrosine kinase): 0.5 uM
- CYP19A1 (cytochrome P450 family 19 subfamily A member 1): Potency 1.3333 uM
- FYN (FYN proto-oncogene, Src family tyrosine kinase): 0.79 uM
- GAK (cyclin G associated kinase): 2.6 uM
- LCK (LCK proto-oncogene, Src family tyrosine kinase): 0.2 uM
- DDR1 (discoidin domain receptor tyrosine kinase 1): 0.69 uM
- DDR2 (discoidin domain receptor tyrosine kinase 2): 3.2 uM
- CSK (C-terminal Src kinase): 1.0 uM
- EPHB4 (EPH receptor B4): 0.34 uM
- NR3C1 (nuclear receptor subfamily 3 group C member 1)
- BMX (BMX non-receptor tyrosine kinase): 1.4 uM
- KIT (KIT proto-oncogene, receptor tyrosine kinase): 0.62 uM; None 0.68 uM; None 2.6 uM; None 2.7 uM
- ABL1 (ABL proto-oncogene 1, non-receptor tyrosine kinase): 0.53 uM; None 0.72 uM; None 0.96 uM; None 1.1 uM
- EPHB1 (EPH receptor B1): 0.45 uM
- EPHB2 (EPH receptor B2): 0.39 uM
- BTK (Bruton tyrosine kinase): 1.4 uM
- NR2F2 (nuclear receptor subfamily 2 group F member 2)
- PRNP (prion protein (Kanno blood group))
- EPHA5 (EPH receptor A5): 0.24 uM
- FRK (fyn related Src family tyrosine kinase): 0.31 uM
- EPHA2 (EPH receptor A2): 0.85 uM
- BLK (BLK proto-oncogene, Src family tyrosine kinase): 0.21 uM
- EPHB3 (EPH receptor B3): 6.9 uM
- EPHA1 (EPH receptor A1): 4.1 uM
- CSF1R (colony stimulating factor 1 receptor): 0.58 uM
- TDP1 (tyrosyl-DNA phosphodiesterase 1): Potency 2.1136 uM; Potency 2.3715 uM; Potency 2.8184 uM; Potency 3.9811 uM
- EPHA3 (EPH receptor A3): 0.093 uM
- SRC (SRC proto-oncogene, non-receptor tyrosine kinase): 0.21 uM
- SIK1 (salt inducible kinase 1): 3.9 uM
- EPHA4 (EPH receptor A4): 1.2 uM
